Gene list: HP_ABNORMALITY_OF_THE_DISTAL_PHALANX_OF_THE_2ND_FINGER
Species: Homo sapiens
Database: MSigDB 2026.2.Hs, Human Phenotype Ontology
Description: Abnormality of the distal phalanx of the 2nd finger
Exact source: HP:0009542

Members (7):
NSDHL, BMPR1B, TWIST1, FGFR2, COL2A1, HOXA13, FIG4
